Acinetobacter sp. ATCC 33308: curated Gene Ontology annotations
Source: UniProt-GOA
Evidence codes: ISS sequence or structural similarity

cytoplasm (cellular component, GO:0005737)
- gyrB (DNA gyrase subunit B): located in, ISS
